GO term: regulation of neurotransmitter receptor localization to postsynaptic specialization membrane
Species: Xenopus tropicalis
Database: Gene Ontology annotations
Description: Any process that modulates the frequency, rate or extent of neurotransmitter receptor localization to postsynaptic specialization membrane.
Identifier: GO:0098696
Parent terms: is a regulation of biological quality; is a regulation of protein localization to synapse; is a regulation of receptor localization to synapse; is a regulation of protein localization to cell periphery; is a regulation of protein localization to membrane
Regulates: regulates neurotransmitter receptor localization to postsynaptic specialization membrane
Aspect: biological process
Evidence codes: IBA biological aspect of ancestor

Genes annotated directly (2):
- neto1 (neuropilin and tolloid like 1): involved in, IBA
- neto2 (neuropilin and tolloid like 2): involved in, IBA
